HOXB2 (homeobox B2)
Homo sapiens, ChEA3 tissue library, lung

Content: genes co-expressed with the factor in samples of this tissue

Co-expressed genes (300):
RP11-665C16.9, F2R, ING2, THAP7, CLEC11A, SYDE1, BANP, ZNF574, NACAD, RGMB, SPON2, UBE2J2, PPP3CC, PELO, GYPC, XKR8, ATP5F1EP2, SMPD1, TMEM256-PLSCR3, ANXA2R, PRAF2, CRADD, KTI12, DUSP10, DNLZ,
RP11-848P1.9, HOXB4, RP3-455J7.3, DEGS1, NTF3, WNT5B, DNAJC1, ALKBH5, PPP1R18, IL12RB1, COL1A2, ELP2, NUCKS1P1, ZNF821, BCL7C, TUBBP1, ACTBP6, AK5, AC241585.1, HNRNPA3P12, ABHD17A, FYN, SMIM12, FOXD1, FHL3,
PABPC1P4, STK17A, GLYCTK, P3H3, RP11-84O12.2, RPS7P14, TKTL1, MARCHF4, RP4-654H19.2, GNAI2, DPH3, CD7, GUK1, PITPNC1, RPL37P2, MXRA8, UTP3, CHIC2, TRBV1, RP11-613F7.1, MICB, JAZF1, YPEL3, EVA1B, CREM,
RP1-241P17.4, F8A3, ARPC3P1, TMEM158, RP11-112N23.1, SDHAF1, RP3-406A7.3, RPL15P18, GPSM1, PDE6G, BPGM, FAM180A, CDC42EP5, RAB3A, SLC25A42, RP11-152F13.10, RAMACL, FMN2, ITGA5, ORAI1, FST, SOCS1, BCKDK, RP11-23J18.1, CTD-2073O6.1,
FOXL1, CTD-2287O16.1, AMPH, RP11-214O14.1, SAP30, AC016724.6, DNAJB7, ATP6V1F, RP11-452G18.2, C17orf67, CDR2, TRAV8-3, UQCRFS1P1, SRM, ANXA6, CTD-2319I12.10, RECK, CLIP3, ACER1, PHF1, RAB39B, ATRIP, GPR176, TMEM200A, GOT2P3,
LOXL1, RBBP4P1, BOLA2B, CLPP, FBXO6, CARNS1, ZNF404, SCT, IL21R, SYTL3, LAYN, TNFRSF10D, BDKRB1, AC006539.6, EMP3, HMGN2P39, P2RX5, DEXI, RAI14, STIMATE, KLRB1, RP11-705C15.2, YBX1P2, TMEM161A, ZBTB49,
NSMCE3, SELENOM, GNG2, TGFB1, GABARAP, GDI2P2, C6orf47, CSPG4, SUMO2P1, BSND, HOXB6, RTL8C, PRRG1, TRAJ22, CLEC2B, HOXB3, HAPLN3, SLC61A1, HNRNPA3P4, MAP2K3, SLC25A38, CERCAM, RP11-288E14.2, PI4K2A, GDF5,
ASB6, SYT11, RBM8B, NAV1, SNAI3, SLC39A13, TWIST2, ERCC1, AC245100.1, PTGER2, CHRM2, TRGC1, CTC-512J14.1, CCDC107, AC008522.1, SLC25A24P2, VPS18, P3H1, RP11-118D22.3, CYTIP, AC110615.1, CTD-2062O1.1, LCE2A, SNRPGP10, SIGIRR,
CAVIN3, DKK3, ABHD8, GPR150, SMTN, IL12A, EEF1A1P6, RP11-144C9.1, MGARP, P4HA1, RP11-489M13.3, RP11-61L23.2, IFFO1, APBB1, CD248, MED30, MT1L, PLCD1, PCOLCE, PRR13P3, SHISA5, ZNF668, CALU, GAPDHP40, CSDC2,
SCAMP3, RP11-887P2.3, JAGN1, CERK, CCL3, ADAMTS7P4, BAALC, XYLT1, SIAH2, OGFOD3, SLX9P1, LOX, RP11-72H11.1, TRPV2, RNASEK, EFEMP2, GREM1, RCN3, RRAGA, RP11-67P15.1, BTG1, ECM1, HABP4, DOK5, NFKBIL1,
RP11-91P24.1, DRAP1, ZNF32, ATP8B2, EEF1DP2, PDLIM7, CHST7, POLDIP3, CLIC3, RPS2P35, GTF2E2, SCARF2, SYPL2, GPR173, GAPDHP69, CST7, FBXL14, TBC1D19, PBX4, NBPF17P, HSPA8P8, GLIPR1, RPL12P18, C8orf88, TMUB1,
TRAJ11, LRRC15, BRF2, SMAP1, AC006014.7, MGAT2, SNX9, SNRPCP9, RP11-305M3.2, ZBTB45, CRIPTO3, TRGJP1, CCM2, ZFPL1, TRAJ4, RPSAP27, TRAV8-4, KDM4D, HOXA7, FBXL15, BACH2, ELK1, CNN2, TFIP11, PSG5
